# SRF (serum response factor) (part 5 of 6)

Organism: Homo sapiens
Source: GTRD 20.06
Method: at least one ChIP-seq meta-cluster of the factor in the promoter, -1000 to +100 bp from the transcription start site

Bound genes, continued:
WAC, KTN1-AS1, RANBP9, KNSTRN, HOXA13, KLF13, CCPG1, ENSG00000100101, LINC00933, PTP4A3, CDK5, SUSD4, AC131235.3, AC010913.1, ZDHHC7, TAB3, FLT4, TIGD5, SMG1, PSMD10, EIF2B1, ALG10, FCHO1, PPME1, ENSG00000206549,
TRO, CWC25, GTF2H1, RGMB, CAVIN2, HSPA12A, CKLF-CMTM1, ENSG00000277357, ENSG00000259564, ENSG00000253434, TTC34, MIR1322, PKP2, TRMT44, GALNT18, NUP42, DIXDC1, DHDDS, CISD3, ENSG00000255146, H2AZ2-DT, NARF-AS2, ELFN2, NRSN2, ENSG00000258748,
CCDC7, ATP5MC3, CDC14B, MCAM, ENSG00000262099, ATP6V1A, SPC25, REPS2, DNAJB4, RHOQ, AC008667.3, CPXM1, TRGV1, ITM2C, HSPA1A, JAG1, AC015813.1, NSMAF, ARHGEF39, RER1, ENSG00000274835, CES3, OTOG, UNC5B, OAF,
DDX51, ENSG00000275157, ENSG00000280087, RPS3, RPP38-DT, ENSG00000277142, ZNF740, GADD45B, TRMT6, MACF1, PPP3CB-AS1, VTRNA1-2, MGST3, CD59, NFYB, ATXN7L1, ENSG00000257303, RETREG2, CD2BP2, KYAT3, SH2D6, THNSL2, POGLUT2, SLC5A10, SF3B5,
SEC24B-AS1, NUDT15, FEM1B, LEMD2, CACNA1D, RASGRP2, SLFN12, PAFAH1B2, WEE2-AS1, GCC1, PIP5K1B, FUZ, NFXL1, MAP7D1, ENSG00000215154, STK11IP, VSIR, ENSG00000260608, WNT7A, CDK13, SOX2-OT, WDR4, PIH1D1, ENSG00000279629, CARMIL3,
BTF3L4, SPCS2, TSPAN31, FUNDC2, PRSS12, OTUD3, LCN15, HOMER3, KLF7, UTP18, DUSP16, CCT6P3, PCNX1, APOL2, SLC28A3, TTF1, SNORA70, YAF2, AC010776.3, SLC26A2, LOC105372703, AL512380.2, SYNPO, RPS18P3, GCFC2,
PREX1, PSMC5, MADD, ENSG00000250027, SNORD37, ECHDC1, HOXB-AS1, PABIR3, PBX4, TRDD3, RAB35, HNF4A-AS1, ENSG00000225935, GCLC, FARSA, AC008667.4, SLC16A7, ARHGAP29-AS1, RPLP1, HEATR6, AHCY, SPPL3, MEX3C, NDUFA6-DT, RPS21-DT,
FIRRE, ATP6V0D1-DT, ENSG00000279320, LGALS1, ENSG00000213539, APEX2, SNORA78, AC005774.2, S100A7P1, OAZ2, PPFIA4, CEBPB-AS1, ADM2, ERBB3, ENSG00000280136, LHX9, LRRC75A, TEAD2, ENSG00000267228, SNORD54, STEAP1, ENSG00000252211, KDM5B, FAM43A, RNA5SP456,
PSG2, TIMM17B, CPEB3, CDAN1, NAP1L1, GMPPA, AC132872.2, OLFML2B, POLR2I, VPS52, FAM27B, PLEKHG4, MIR3143, DUSP23, BLOC1S5-TXNDC5, SLC27A4, GOT2, RMND5B, PHAX, TNIK, CAPRIN1, SLC35H1, GEN1, LINC03022, PSMG3,
ASCC2, NUP50, DPH5, MICAL3, UBQLN4, LINC00680, TMEM184B, ENSG00000259784, YEATS2, AP001062.2, FTSJ1, ADAT2, ZNF627, FOS, FZR1, ENSG00000253172, RAB13, AL365436.2, BEND4, LAD1, ZNF790, LOC105370047, MIR4487, SEC31A, H3C13,
RBM26-AS1, PPP1R16B, LOC100507336, FXYD6, TAB2, PIP5K1A, RRS1-DT, ARPC2, CDADC1, LOC283038, WDR26, PPIL4, VAX2, AL021408.1, IGKV6D-21, HIKESHI, HEYL, ASAH1, H2BC21, LINC02218, AMMECR1, AC020922.4, NDRG4, COQ7, AL133268.3,
EIF3J, KAZN, CSK, RNU7-194P, AKT1S1, GARNL3, MIR153-1, ENSG00000278993, LOC101928499, BMP2K, DNM1, AC010487.3, TNFSF14, ENSG00000273654, PRKACB, CHRM3, RNA5SP273, ARCN1, STPG1, RAB40C, ZNF101, CMC2, CDH1, LOC100128293, SPAG9,
MROH5, AC118658.1, ENSG00000271949, CYP26C1, PAK1, PTCD3, FERRY3, TUBB6, SPHK1, UNC13B, MPV17L, TEKT4, IGLV4-69, PGLS-DT, TMEM41B, ENSG00000267002, ESPNL, SNX25, RNU6-2, IQSEC3P2, SPATA2, CUL2, PSMD8, TEX26-AS2, TMSB15A,
AC080188.1, PACS1, EMC1, LOC105372524, ENSG00000262001, SLIT3, ENSG00000177822, RAB24, DENND3, UBXN11, E2F5, CYSRT1, AP1B1, TAF1A-AS1, TRMT61B, NCAPG, GPX8, CEP57, ENSG00000235214, CNOT1, LTB4R, SHPK, ATF6-DT, TRGV8, PSRC1,
NPAS2, BABAM1, VIT, RASAL2, AC011445.1, TCL1B, FBXO44, METTL3, JPT2, SHLD3, IDI1, INTS15, FYB2, SFTPC, PAPLN, ZNF778-DT, SNORD96A, PDHA1, MXD1, MRPS18A, SRRD, PROX1-AS1, LINC00472, CBFA2T3, MAP3K11,
FAF1, SOX6, LTBP3, GLTC1, TNFSF4, TSN, ARHGDIB, TANGO6, CABIN1, INVS, TP53INP2, ENSG00000244239, SAP30L-AS1, C1orf210, MARCHF7, PARG, LUZP1, ENSG00000258674, NSUN7, RIPOR2, DLG3-AS1, SPECC1-DT, MIR4488, ENSG00000255121, AGA,
SNRPF, HAUS6, REX1BD, DDX39B, RSF1, CDC26, TRIM65, CT45A10, RNASEL, PCYT2, MIR4664, CD99L2, NDUFC1, IKZF5, ENSG00000270607, RPL7AP8, ADORA2A, HECW2-AS1, POFUT1, AL136361.1, SYCE3, PLSCR4, ENSG00000253390, RILPL2, LMF2,
HOATZ, MATR3, ZFP57, DCXR, LOC105370802, RPL13, PARP4, HGSNAT, KIAA1614, SUDS3, FBXL2, PTPRA, SNAPC2, DPCD, CCDC124, ALG13, ZNF444, TRAV26-1, AP4B1, L3HYPDH, FEZ2, AC080013.5, GNL3, RHBDF1, AL513211.1,
ALOX15, ETHE1, ASIC2, RAB4A-AS1, ZC3H7B, TAOK3, NSMF, AASDH, AC008060.2, MARK2P19, WRAP73, PSG6, AL138899.1, AC018904.2, PHLDA2, GPR27, POLR3K, AKAP10, PIAS2, CTNNB1, C1R, HLA-A, KLHL2, UBE2V1, POU3F4,
ENSG00000267519, TTC23L-AS1, LINC02303, PPP1R14B-AS1, TCF4, TOR2A, TUFT1, ARPIN-AP3S2, SNORC, AC133550.3, ENSG00000224727, MED25, RPS19, LIG4, STOX1, DET1, SPATA20, ENSG00000280239, CELF4, ANAPC16, WDR46, LACTB2, ATP6V0D1, CAP2, CASC2,
ENSG00000224555, ARC, PTCD1, RFNG, CACNB4, LRRC59, DPH7, OGFOD2, RABGAP1L-DT, RNVU1-2, ENSG00000238221, TBCCD1, CACNB3, TMUB2, PGK1, FMO4, LSS, ENSG00000272078, PEX5, LCLAT1, TMEM82, PFDN5, FPGT-TNNI3K, COX6CP7, FARP2,
ACTN1-DT, RNU6-554P, ENTPD4, LENG8-AS1, OSBPL1A, ENSG00000251118, ENSG00000260093, ENSG00000254456, SEH1L, TRAV2, FBXO34, TTLL4, CEP250, CENPM, TAF13, CLDN12, AL021707.5, AL139424.1, LINC00327, ITPR3, ZBED11, TTC6, CRYBG2, H2AC15, LTN1,
PIGK, NCOA3, RPL36AP38, CELSR2, LIMD1, AC084018.1, SCX, PABPC1, ZNF496, MAPRE3, DIAPH1, PYURF, AC010997.5, RBM48, RIPOR1, GDPD1, STMN1, ENSG00000279155, DUSP13B, CAPS2, ENSG00000224758, ZNHIT2, TVP23A, APOLD1, AP001469.3,
RASGRP3, ITPRIP, H2AC6, HNRNPA3, RAI14, FAM117A, ICMT-DT, HACD1, PER3, AC139530.1, TRIM11-AS1, FAM20B, LRRC52-AS1, EMX1, ENSG00000223745, ARMC1, RPS15A, PELI2, LINC01531, PCNX2, PQBP1, SYN3, MARCHF6-DT, GDF3, ENSG00000250538,
THAP4, PTGES2, LINC01732, AC011389.2, UBE2E1, DDX11L2, PDE3A, IL18RAP, FAM241A, TMEM182, CENPA, AP004609.3, ASAP2, ASB13, ENSG00000229303, LINC02324, AC025259.1, CT45A1, FAM171A2, CYCS, CALHM5, IHH, ENSG00000225216, CHFR, SAMD4B,
ENSG00000258668, MKNK2, ENSG00000219159, ABCF2, ARMCX5-GPRASP2, TEX2, NDFIP1, FASTKD4, MT-TI, MYOF, SUGT1P3, TNRC6B, ZDHHC19, FBXL5, MCUB, ENSG00000230555, PCF11, LAMP3, AHCYL1, NGLY1, SNX33, NHS, SUCO, PHF11, FAAP24,
GOLM2, DYDC1, TMEM62, CETN3-AS1, ENSG00000283411, ERVE-5, CALN1, HMGN2, C6orf120, ENSG00000213018, AAMP, NCF4, TBX3, STK38L, TOP6BL, TMEM200A, TMEM64, ENSG00000236519, SOX1, MSANTD3, CDCA7L, GFPT2, GLUD1P3, PPP2R5CP, BCAM,
SCLY, BZW1-AS1, ZNF346, SENP3, ENSG00000263934, LBX2, CDR2-DT, B9D1, RSAD1, ENSG00000259864, MTNR1A, B4GALT3, HAUS3, REEP2, CAPZA1, ADAMTS1, LINC01819, FLVCR2, ENSG00000250344, AC010883.1, DGKZ, AASDHPPT, CTU2, AP001437.1, ENSG00000236542,
EXOSC4, GRID1, GPX1, LINC02093, AREL1, TMEM165, SLC16A5, GPR156, ENSG00000233008, MIR629, MBD4, NADK, MTMR3, PENK, LOC107985101, DSCC1, ENSG00000249623, TOX4, HAPLN1, INTS6-AS1, ZNF696, LINC01990, AL020997.2, GPR6, AC002368.1,
HSPA2-AS1, SPC24, PDE1B, RPL24, LOC100422399, CCDC18, MIR4435-2HG, LINC02764, SYCE1L, GOLGA4, WASL-DT, MAGI2, NR2F1, ARPIN, NLRP12, NKAPP1, SPRYD4, SERTAD3-AS1, GP6, MRPL54, ENSG00000229970, DHX37, TTBK1, MHENCR, HDAC11-AS1,
CCDC186, MYO18B, ZNF621, COL5A1, SDHAF3, KRT15, H4C11, C3AR1, ESRP2, GPBP1L1, BUD13, RBM39, GTF2E2, IFI27, SPATA12, C5orf47, APEH, LOC105370409, PAIP1, PPM1A, EPC2, OXSR1, PTGES3, PREP, FIGNL2-DT,
TMEM126B, RBM26, SLC25A46, CCDC178, BMP2, ENSG00000282728, ENSG00000229582, XRCC1, SEC23A, TRAV10, TIFA, ENSG00000283515, SMIM5, AL121944.1, TINCR, KDM4B, RBM33, PAN3, PSMB1, VPS41, FGF11, UBE2N, PRKN, HOXA5, AC002470.1,
TRIM38, CKMT2-AS1, SLC61A1, RSPH1-DT, LINC01366, ENSG00000253894, E2F2, TRAPPC14, NECTIN1, ENSG00000252410, ENSG00000269514, RASL10A, ENSG00000269139, DHX57, PRMT2, PCK1, ENSG00000224063, STRADA, MYCT1, BCAP29, RRM2B, MORN1, KLF14, RNU5B-4P, NINJ2-AS1,
SORBS1, ZNF514, LPXN, LOC100131041, CLNS1A, LAMA3, MKS1, HBEGF, SALL4, SASS6, BICDL1, NRIP1, TOGARAM1, ARB2A, ZNF280A, ZNF286B, TMSB15B, ZNF837, BTBD9, SNAPC3, AC016257.1, KCNH6, TUT1, LRRC8E, STK26,
BOC, JARID2-AS1, H1-2, SNRPF-DT, PSMB10, AC242426.2, RALGPS1, EPB41L3, ENSG00000235371, GAPVD1, STK40, PCDH9, ENSG00000254363, AL118522.1, ZFAND2A-DT, SNORD38A, ZCRB1, SNORA7A, LRRTM3, DLL3, SNW1, AC009495.3, AC010319.3, PPP4R3B-DT, TK1,
GALNT1, GPR153, ENSG00000212528, LINC00254, CLUHP3, LIMD2, PDS5B, ENSG00000272980, PCNX3, AC103925.1, MVD, IL11RA, LINC02068, MIR4716, SEMA3A, ENSG00000256861, FBXW11, MIR23A, FERMT1, MEF2D, MID1, ARHGEF28, AC093424.1, POLR2J3-UPK3BL2, PPP2R5E,
FOXD3-AS1, AFAP1, ZBTB5, XPO1, COL9A3, RAB39B, LINC00513, TCN2, JRKL, DNMT3A, AL139412.1, TPP1, ENSG00000273179, YTHDF1, ULBP1, ASAH2B, STEEP1, ENSG00000283321, HSD17B6, COL8A2, PCGF1, NYAP1, ZNF511, ASPA, RPL10,
APTR, ZSCAN23, EIF3M, SEC63, GPR75-ASB3, HMGB1P36, FUT9, DHRS4, AP006621.4, ISCA2, ENSG00000259424, PCK2, DBN1, PCDH1, LRRC37A5P, SLC19A2, MIR4672, COG7, INPP5E, TUBB4B, IGHV1-67, ASCC3, SNORA17A, ABI2, TBL3,
COA6, PCOLCE-AS1, HCN3, AC025580.3, DNAJC9-AS1, AVPR1B, SNHG5, LRRC8C, CELA3B, RTL3, RNF181, ENSG00000184012, LINC02166, BCL11A, SMARCAD1-DT, FAM229A, GJB6, PTCD2, MAMDC2-AS1, TUBGCP4, ENSG00000256100, ADIPOR2, MRPS15, MIR4754, DHFR2,
LOC101927344, CHMP1B, WDFY3-AS2, PBLD, TRAPPC9, AC016027.1, ENSG00000244561, LINC01607, CA10, ENSG00000255921, ZNF335, NFIC, MRNIP, GINM1, DDRGK1, ENSG00000279988, GPM6B, NOL6, PEG13, ARFGAP2, ACSL1, TCEANC, RAD21, ZNF709, AL139099.4,
INPP5B, RBM45, SYVN1, ARHGAP11B-DT, SEZ6L, RSBN1L, ZNF316, AC068724.1, LOC105374235, IFITM10, PLIN4, SNX7, ALPK1, DUSP10, LPIN1, ATXN2-AS, ELAPOR2, ABL2, VPS37D, NAT16, PHF21B, NT5C, ATP5PB, LINC02749, ENSG00000225173,
SMARCA4, KLHL24, SNHG11, SNX24, ITPKC, LINC00114, MCM8, NICN1, RRAD, TSPAN4, SLAIN1, ATP5ME, VPS33B-DT, NIBAN3, IL2RA, SNORD104, ENSG00000186369, TTC7B, XRCC6, CEMP1, MIR3665, TMEM198B, KPNA4, FMN1, LARP4,
DPY30, FAM168A, MIR7-3HG, HRK, GLUD1, ARL4C, KRT19, ABCB9, NBPF15, CC2D1A, PAQR5-DT, TRAV17, CMTM8, PRICKLE2, ERFE, PSMC4, HMMR, RNPEP, AL139035.1, AL592295.4, ZNF300, CLDN4, KCNH1, ENSG00000250602, GASK1A,
LYPD1, PLOD2, LRRFIP2, ENSG00000272259, SUN1, FMNL1, GSTM1, AL355001.2, PRDM2, SMPD3, TMEM161A, CIRBP, AFF4, CCDC71, LOC100505942, DHRS1, ZNF692, CD63-AS1, RNF168, PRIMPOL, KIFC2, AP005264.1, RHEX, PLPP6, ENSG00000105793,
VPS54, NRG4, TMA7B, VPS36, ASTN2, MSH3, BAMBI, MLLT6, ERCC5, STAM2, SIVA1, DARS1-AS1, SHISA5, YARS1, ELP6, AL157762.1, STRA6, RPS6KB2, ENSG00000254854, RPS29, SAMD15, MIR5708, TAF1B, ENSG00000158747, MPHOSPH10,
ARID4B, ADAMTS18, ANKRD7, LMNTD2, SFMBT1, PDE8A, ALG9, MIR638, DLX1, UBE2V1P7, TAPT1, CUX2, TMTC4, ADAMTS7P4, AVL9, AC026780.1, FKRP, ENSG00000271278, VAMP3, RN7SKP260, GRK4, OASL2P, AC073316.1, SPHKAP, AL645924.1,
NAIF1, ENSG00000250159, RHOJ, AC068987.2, SH3BGRL3, DBF4B, AC121757.1, PRSS36, MACROD1, LENG1, NAPEPLD, MYT1L, PRM1, PLIN2, TTC17, FBH1, MAPK8, ENSG00000227946, SEC1P, SLC43A2, ENSG00000259171, ENSG00000276210, ZNF836, EXOC1L, GATA3-AS1,
RN7SL536P, ENSG00000280379, ZNF649-AS1, RPL14P1, LOXL1-AS1, ENSG00000260729, SNORD15B, PLAC9, SNAP23, ARRDC2, MIR191, PCSK6-AS1, H2BC5, AP001005.3, BNIP1, ENSG00000283590, KLF10, ENSG00000227245, TRMT1, SYT9, ARL4A, TPD52L2, PHC2, MAN2B2, KTN1,
OGA, TPRN, ARMCX4, CNTD1, ITLN1, CCDC146, CNOT3, TFIP11, TUBGCP5, ETFDH, VXN, ZMYND11, LRRC38, FBXO17, AMER1, TMEM109-DT, LAMTOR2, NCK1-DT, PCDHA13, LOC105377329, MTF1, RPL13AP21, ABHD14B, DERA, INTS14,
BET1, ITPKA, ENSG00000215146, LRRN3, SNX8, TBL2, ZNF232-AS1, SPTSSB, ENSG00000233170, OIP5, PPHLN1, SLC6A12, RNU7-60P, TIPE1, RPL14, UBOX5, VPS53, STX3, AC027601.3, H3P9, SRD5A1, POP1, FBXW7, G3BP1, ENSG00000272524,
ENSG00000217372, SPATA6, LINC00460, ENSG00000234811, IL5RA, PLEKHG2, SMO, CCDC74B, FGA, TOGARAM2, ENSG00000283224, ZFX-AS1, PPP6C, STMP1, BAIAP2L1, RYR2, SCGB2B2, LRRIQ3, AC010997.3, AC093249.2, ENSG00000225914, TBC1D14, INO80B, PLSCR1, PPM1G,
PPP2R5A, NR1D2, CCT6B, SELENOH, FTCD, RNF180, DACT3-AS1, LINC01152, ENSG00000264093, CPVL, ENSG00000280247, CNGA1, CTSA, KCTD19, LPIN3, AC093904.1, NDUFA5, ZNF581, BANCR, NPR2, PPP1R21, HSPE1, LINC02323, GSR, LAYN,
SETMAR, REXO5, PIM3, TMEM18-DT, GSK3A, MRM3, ENSG00000224220, SDHB, RAB31, TGS1, AC103952.1, AP5B1, HNRNPAB, CLMN, MED6, AGAP1, KIF23-AS1, AL442128.2, ATP6V1E1, ENSG00000206417, MRPL55, MKKS, AC245140.2, AC067750.1, KLHL32,
TIGAR, FKBP7, NUDT13, NF1, AC245052.1, WIZ, ENSG00000233529, GULP1, VDAC1, PAPOLA, MIR3613, RUNX1T1, DCUN1D1, ANKHD1-DT, SMU1, SNORD15A, SUSD2, LRRC23, ZNF468, BTRC, SSUH2, CD81-AS1, ENSG00000237517, ENSG00000253882, ENSG00000280554,
UBE2G2, TP53TG5, MGME1, FAM86GP, H2AC7, ZNF646, TTC9-DT, H2AC4, ATP9A, PALM3, FFAR3, ENSG00000283619, SART1, FAM185A, CNPY1, TDRKH, SCIRT, FBXO24, LOC122526780, HOXC10, PDGFB, ELMOD3, H3C9P, ENSG00000173366, TCEANC2,
SEPTIN11, UBE3C, LHFPL2, ENSG00000233352, CAV1, ENSG00000255641, CKS1B, FZD4, MANF, ARNT, RGS7, NTNG1, SLC9D1, SAP30-DT, CTNS, ARPC5, NSD3, SEMA3B, ENSG00000276892, ATXN2, ENSG00000240875, ASB15-AS1, MSC, GPR158, ENSG00000228393,
BUD31, TBC1D13, RPL26L1-AS1, CA8, IRS2, ATF7IP, XRRA1, ARHGAP8, IMPDH2, ORC2, ANLN, RPS23P5, GSTA4, PLXDC1, ZNF652-AS1, TNPO3, PWWP2A, UBE2W, XK, ENSG00000257489, ENSG00000272081, F11R, SLC22A23, PPP1R3F, LINC01339,
FOSB, ZFP91, AP000781.1, PRND, ACTR1A, ENSG00000279753, ENSG00000272894, LINC02181, AC084082.1, UBALD1, AL354811.1, IFI30, TMEM42, CD36, AL355607.1, MAST1, GATAD2A, SNORD52, AP002770.1, LNP1, TLCD4-RWDD3, MALRD1, POLG2, LINC02361, SDAD1P1,
JPH2, HSD17B1, SACM1L, CCAR2, LRRC42, ZNF235, VGF, TUBE1, LOC124900430, G6PD, ENSG00000227938, SNX18, ENSG00000262583, MED13L, RSL24D1, CD300LG, LOC124900414, RTN2, ABCC4, RBM27, RNU6-601P, C1QTNF1, EXOC3, AC020910.5, SP140,
SP3, ZC3H13, MBOAT2, SLC1A5, GZF1, ELOC, LRRC8D, TDG, ENSG00000253536, FNIP2, PHYHIPL, MEIS3, HSPE1-MOB4, ENSG00000166272, ABCG5, ENSG00000275908, ACTMAP, SEPHS1P6, ACSBG1, FOXN2, BSG, FZD10-AS1, INCENP, SNCA, TMEM198,
AC011466.1, ZMAT1, C2CD4C, NOS3, EML6, ABR, ENSG00000240050, RPL36A, ENSG00000228953, ANKRD19P, KIF26B, Z95114.4, AP003472.2, LIPT2, LIMCH1, PDSS1, GMFG, ENSG00000264775, COQ10A, GALM, CRYBB2P1, PCDHAC2, SRRM5, AC020980.1, HMGXB4,
ZNF280B, MYO3B-AS1, TMEM156, SNORA73A, HYOU1, PSMC3IP, FCRLA, TBL1X, GPRC5A, AL359643.2, RPL37A-DT, TIMP1, XXYLT1, ENSG00000273596, CNTFR, MIR320A, GNG4, ENSG00000276206, UPF1, DDHD1, USO1, STARD8, RUFY2, GLI4, REL,
UBE2J1, CCT4, ENSG00000272057, TMEM185A, ENSG00000255790, HNRNPC, ZNF793, OVOS2P, ZNF850, LCOR, ENSG00000231991, LOC100506235, ATP5PD, SLC7A7, STEAP2, RAPGEF2, COL23A1, CCNH, EMC4, JAK3, ZFHX3, AC093512.1, CDR2L, BACC1, ENSG00000280003,
AC090115.1, LRRC9, MIR616, ANKRD33BP1, NQO2-AS1, AC025262.1, NID1, OLFM1, AL355306.2, ATG3, SH3BP5L, EXTL2, ZNF341, C1orf56, BAZ2B, SH3TC1, SAMD3, RNY4, WDR7, SEC11A, ENSG00000259060, ZFC3H1, PLSCR3, AL121890.5, GPRC5C,
TRIM61, GMEB1, IKZF1, KCNIP3, DLGAP4-AS1, C10orf88, NINJ2, ENSG00000260519, ABI1, RCAN1, ARHGAP5, LINC02610, HISLA, RGMA, H3-3A, GATD1-DT, FOXN4, FCMR, AC128687.2, DOCK7-DT, VILL, IFT46, ANKRD13C-DT, ENSG00000255568, MIR4643,
ENSG00000265883, ENSG00000233117, RPL17P14, ENSG00000171570, RNU1-36P, CD86, RCE1, ERAP1, ROR2, HS3ST2, KANK4, ERLEC1, ENSG00000226840, VPS28, MAPKAPK5, ENSG00000260170, SMCP, FASTK, APPL2, CAMK2G, RPL31P63, HIST1H3C, PRNT, LIN28B, EIF4A3,
ENSG00000203709, TREML2, DOK1, AC006055.1, AC007563.2, IL13, ENSG00000249334, WDR36, LINC02285, LURAP1, ENSG00000270330, Telomerase-vert, PLD5, VPS72, RAB3A, SLC2A11, H3C1, SACK1G, SIAH1, EHBP1, AC133919.1, ENSG00000248993, RSPH10B2, PGBD4, DNAAF9,
RNU6-1276P, PACRG, GALNT14, TGIF2-RAB5IF, ENSG00000267827, ENSG00000258402, ENSG00000224086, AC034195.1, LONRF1, NOTCH2P1, PGAP1, TMEM91, RNF141, TM9SF2, WSCD1, POLR2M, CD68, AC134312.6, TRAM2, ENSG00000269242, ENSG00000216519, HEY2-AS1, LOC101926907, RAB40A, SAMHD1,
PINX1, AC114730.1, USF1, GBP2, GSPT1, SUGP2, EFNB3, ENOSF1, MDFI, PDE5A, GGH, ITPRID2, KLRG1, RN7SL429P, PTDSS2, VEGFB, GRPEL1, FGF13, COA6-AS1, TANK, ENSG00000279861, LINC00869, AC079610.1, MOK, SNORD13P3,
LAMA4, NFATC3, AP001160.3, DNLZ, LINC02593, ENSG00000268975, WDR17, ENSG00000265574, ITGB4, SLC35A5, SLC30A9, ENSG00000214788, C4orf36, HLA-B, LY6G5C, ENSG00000227069, OTUD6B-AS1, MTHFD1, CDK5RAP3, CRB2, TTC3, LOC105372143, MT-CYB, FLJ30679, HERPUD2,
TTLL3, AC099811.5, SLC35E1, AF121898.1, SKA3, DDX11L5, KIAA0930, DENND1A, CYB5A, RALGAPA1, PCDHGB7, DIP2A, ENSG00000233656, AC008494.3, MPDZ, ZNF536, ENSG00000241318, KRT80, TEX261, H2AC8, ENSG00000218363, HTT, ENSG00000183148, GUCY1B1, ATIC,
ENSG00000277465, RPL34-DT, PRSS48, MIR574, USP51, SLCO3A1, ENTPD7, ZEB2, LPGAT1-AS1, NOP2, LOC100996660, ZNF474-AS1, NUFIP1, ENSG00000164393, ENSG00000144785, SYNJ2, PINK1, ENSG00000283618, GRHL2, PNMA1, ARHGEF10, ERI2, TPM4, DPP4, GJB3,
GAS2L1, ENSG00000272384, SMG8, GH2, AL357033.3, HLTF, ENSG00000270177, ENSG00000279369, ZNF500, IMPDH1, NCAM2, CCNG1, AC005972.1, KMT2C, AL590385.1, LRP5L, ENSG00000269961, PLEKHF2, AIFM2, LAMB1, ENSG00000215864, ELAVL4, ANAPC10, LINC01260, AC007493.2,
AL359232.1, CUL4A, CANX, MOSMO, KCTD5, KDSR, CLN6, SEMA3E, GOLPH3, CTHRC1, STARD9, Z93241.1, HLCS-AS1, DRC3, SPINT2, DCBLD2, LGALS3, SYNE2, PPP2R1A, ACVR1C, ENSG00000255104, C19orf12, DNAAF3, RBBP8, CDON,
EDC4, MIR3663, CHCHD5, PKD1L2, URB1, EPPIN, TNS2, POLR1HASP, ITGA2B, RPL23AP18, SELENOI, PCGF6, LINC01547, TIMELESS, MT-ND5, ENSG00000232756, OCRL, CFAP96, ENSG00000267552, ULK3, H4C2, NAAA, LEPR, CDC6, TAPT1-AS1,
MORC3, SURF2, SLC35F4, NAT1, AK4, TFPT, ENSG00000230415, RN7SL2, DAPL1, ENSG00000279956, TRIM27, ENSG00000274823, RNASEH1, ENSG00000217862, UBTD1, SULT1A1, GZMOP, ENSG00000225940, EPC1-AS1, LMOD1, ENSG00000231747, MIR6720, MRPL1, ASTE1, NRP2,
RNU6ATAC, BCORP1, CENPV, FAM228B, MARS1, COL28A1, ZNF610, ARL6IP6, COIL, NCAPD2, PCBD1, DNAJC5, SMDT1, DOC2A, GALE, OSTM1, SLFNL1, TMEM255B, PRKCI, C8G, ELL3, AL033528.2, LMO7, MIR4281, ZNF181,
PELO-AS1, YES1, ZNF487, ANKRD17, RIMOC1, CXCL3, LOC105371734, NDRG3, SPIRE2, FAAP100, ENSG00000250644, BLOC1S4, SEMA3F, AHI1, RNF24, ENSG00000246877, DANT2, C2CD2, TPTE2-AS1, HEATR1, RP2, PRANCR, FJX1, UBE2M, RNU5D-1,
ATG9B, ENSG00000225975, MAD2L1BP, MCEE, MREG, LTBR, KAZALD1-DT, ENSG00000224110, LINC01686, PI4K2B, AL022313.2, ENSG00000280068, ENGASE, XKR6, GLOD4, GJB2, KRTAP5-14P, C20orf141, MAFA, ENSG00000259288, MIR5188, KLHL21, NCK2, UBTD2, MAP1LC3A,
KIF21A, ENSG00000215105, AC073842.2, ENSG00000272741, PRKCB, SHKBP1, TRBV5-5, C1QL2, RFC5, SLC43A1, CFAP90, SYNJ1, WFDC2, PCDHGC3, MME, TMEM130, LINC01511, EYA1, ENSG00000272525, CREM, ARAF, CSNK1G3, ENSG00000204183, FRMPD4, TAF4B,
GPATCH3, RAB4A, PRPSAP1, TRIM16, ZNF814, PIGS, EXOC1, AP003049.2, ZCCHC12, LINC02139, ENSG00000264057, AL049780.2, DDN-AS1, NUDT16, MAPK1IP1L, TARS3, AC133106.1, ALDH3A2, ARHGDIA, TGFB3, TMBIM1, RNF14, SIX5, ENSG00000235010, HMGB1,
NPM1, IQSEC1, KMT5A, DMRT2, C1QL3, HSP90AA1, SAP30BP, PTPRU, DNAL4, PIK3C2B, SCN8A, PFKM, ENSG00000279253, TRABD-AS1, EIF2AK2, AP000769.2, C5orf34, AC090791.1, QTGAL, AURKA, ENSG00000247735, PPP1CA, FGFBP3, METTL1, TXNDC11,
KCTD13, COG2, KCP, ARFGAP1, RNU5E-4P, PSPH, CCS, PCDHA8, ACOT1, ORC6, MIR4300HG, LOC101929609, ATOH8, RETSAT, CALY, NOP9, MPP1, ENSG00000243501, ENSG00000259522, DPYSL2, ID2, KMT5C, CTTNBP2, C2CD5, CDKN2B-AS1,
NKIRAS1, CLU, PLAAT3, HGFAC, LRRN2, ADAM9, GPR37L1, ENSG00000262633, VAV1, LINC01609, CAAP1, MBNL2, LOC102546299, ADARB1, ZIC3, ENSG00000271697, EIF4H, CBLN1, RFX1, ENSG00000259467, MIR7157, ENSG00000280303, USF2, ATG16L1, KRTDAP,
LINC01919, AC011455.1, DALRD3, TLE1, PSMD14-DT, KCND1, SNED1, ENSG00000279066, SLC39A5, AC091045.1, ENSG00000261575, REG4, LOC729732, AL513314.1, GNA12, TEX48, LEF1-AS1, CCDC47, KCNK13, ATP5F1D, F3, MRPL58, HDAC5, SNHG7, AC009779.5,
EED, CFLAR, ENSG00000224886, ARHGAP17, DRAM1, ENSG00000214106, ZNF616, NUTM1, PDIA6, ADCYAP1, ENSG00000244153, LINC02179, LRRC7, GALNT2, ENSG00000224032, EIF4G2, ENSG00000230695, SLC44A3, MCHR2-AS1, IGHMBP2, HSD17B14, SLC17A9, CYP1A1, RALGAPA2, ENSG00000231711,
CT66, AL591167.1, EEF1B2P6, LINC00847, RNU6-9, PDPK2P, SHLD2, ENSG00000223349, ENSG00000230122, ENSG00000271192, ATP2B4, ANKRD26P3, ENSG00000228721, ENSG00000228201, F5, DNMBP, BRF2, PPP1R14A, GUF1, SYT6, NUDT16L1, DLG1-AS1, ENSG00000272647, SOWAHC, ENSG00000259580,
ENSG00000249421, GALNT11, ENSG00000245910, NKD1, CCDC6, LINC01411, APH1B, PTGIS, CALB1, ADAM19, ENSG00000256925, MAP3K3, TNFRSF21, ENSG00000232298, DHX34, TEN1, GRIN2C, ENSG00000239523, INKA2-AS1, GTF3C6, AC068880.2, LINC00667, PPARGC1B, FAM76B, MIMS1,
TREX1, ZFYVE16, HAGH, SNORD43, PIEZO1, TRUB2, SH3GLB2, TSC22D2, SHQ1, CCNO, SLC11A2, TRAM1, CCDC136, SRRM1, LEFTY1, HMGN1P33, LUC7L2, STARD6, FOSL2, LETM2, TBC1D23, IREB2, ENSG00000279122, MIR4697HG, ENSG00000279065,
BHLHE40-AS1, COA8, GEMIN7, CISTR, DIPK1A, AC016738.1, SIDT1, ENSG00000282996, ENSG00000237126, JMY, MIR4437, GFM1, SIRT4, C1orf94, WFDC3, LOC124902108, SCTR, TST, ENSG00000259054, ABCC9, NOC3L, STAG3L5P, DGUOK, TAMALIN, RSBN1,
MXRA7, UBE2Q2P11, SGSH, KIF2C, NCMAP, LOC101927825, ZNF219, ENSG00000224043, SLC15A1, LRP6, CGB2, PEX2, PDE4C, TNFAIP6, ACTA2, CAPZA2, MIR3681HG, CCNL2, AC004054.1, RCOR1, GPR35, ENSG00000205361, LINC02684, PDF, DSC2,
MIR3189, ENSG00000253330, GM2A, IL19, TBX4, CEP44, DEAF1, UGDH, CYB5B, E2F3, INPP4B, RN7SL68P, ENSG00000267750, AC098850.2, AC010327.5, PDCD6IP, COX4I1, XPOT, HSD11B1L, AC009127.1, AC005224.1, SCYL1, TUBB8, LBR, JAKMIP1,
SATB2, SPTBN5, ENSG00000228601, TSC22D3, FAXC, SLC25A42, MVB12A, TG, MYBL2, ABCB7, CAMTA2, VAV2, CDCA3, PUS3, PPCS, EMC8, RNU5E-6P, ENSG00000233203, DHX8, ABCA13, NKX2-1, AC006205.1, ELF2, CHURC1-FNTB, STK24,
NKILA, ENSG00000267395, KPNB1, ENSG00000235237, ENSG00000152926, CERS2, ENSG00000272562, C21orf58, FDPS, SYT11, IFT70A, SOX12, TRPC2, ENSG00000257808, MRPL40, SLC25A4, PTAR1, ENSG00000278952, SORD, TMEM114, RNF169, MACROD2, TYSND1, AC100778.1, LOC124900192,
BCAS4, NHLRC2, MTX1, LRCH3, CPEB1-AS1, PRPF40B, ENSG00000272869, RBMXL1, SIGLEC15, PIGP, PSMD14, NUP210P1, ITPR2, TRPV3, LGALSL, CIC, TLDC2, VPS50, MIR4777, TRAV8-2, CALR3, IGLVV-66, SNX21, MOAP1, FOXP1,
ENSG00000277583, ZYX, ZBTB42, TDRD10, PLAG1, BAHD1, EEFSEC, RPL37, ADAMTS10, DTX3, AL353803.4, FGFR1, EBNA1BP2, RTL8A, CLSTN2, ARHGEF4, CCDC88C-DT, SLC4A4, CACNA1H, COQ2, ENSG00000216523, TRBV29-1, CTSZ, ZYG11B, RN7SKP190,
SLC4A8-AS1, ENSG00000238164, TSPAN18, GOLIM4, NGRN, AKIP1, ENSG00000142539, NALF1, RNF114, AL512604.3, ENSG00000261553, SLC38A10, FAM86JP, POLR1G, CHD9, PUM1, ITGA9, AFF2, GARIN1B, NRN1, GPATCH8, CHRDL1, YOD1, VPS13A, EGR1,
HACD3, PDIK1L, SLC38A2-AS1, PRDM8, AL049840.4, AL022157.1, ZBTB35, PDE4D, CCAR1, LINC01399, CEBPZ, LOC102724849, IRF3, MIDEAS-AS1, ANKRD6, GSK3B-DT, ENSG00000276528, CHCHD10, SNORA33, ENSG00000256206, AC008115.3, RGS2, MIR4674, RPL27AP5, MGAT5B,
SLC30A4, ENSG00000266865, ASIC1, ANKRA2, MND1, ZNF599, INTS5, TOMM40P4, CSDE1, TENT4A, VCP, ZNF184, PPM1H, RPS20, TATDN2, MIR34C, LINC00892, PHC1, RECQL4, RPL30, GXYLT1P5, MSX2, PAWR, PGLS, CA5B,
ZNF263, FHL1P1, RPL30P9, ZNF827, AL512625.2, LINC-PINT, ENSG00000258677, SERTAD3, DNAJB13, NUBP2, RF02164, SUPT20H, ARIH1, CUL1, SMG1P3, CREB5, ENSG00000188365, MCM3AP, NOBOX, PDE2A, TARDBP, LSM1, BRAT1, ISL1-DT, ENSG00000227001,
AC027796.1, LRRC3B, MRPS18B, UHRF1, LINC01770, AC079414.3, YIPF5, PAN2, FLNB, KRABD2, KCNK7, PIGV, CNP, AHSA1, NICOL1, MAGEB2, CLDND1, MAST3, AMPD3, MIR128-1, KANSL1-AS1, SOX7, TMEM167A, ENSG00000240216, EGLN3,
ZFAND6, ENSG00000168852, MTHFR, MBOAT7, KDF1, MTURN, GRAMD4, PPP6R1, TRAPPC4, ACBD5, MIS18A, TEFM, LDLRAD4, ENSG00000261067, PDE3B, LOC124902769, ARF1, SRRM2, TMEM263-DT, AL138963.4, FAM3A, MICALL2, C5orf24, DLG1, IRAK4,
CCNE2, STYXL1, TMEM101, AC010894.3, MELTF-AS1, LINC02249, LRIG1, DDX3P2, MBTPS2, DCAF16, REXO4, KIF3B, RABL3, ORMDL2, ENSG00000271576, MDM4, ATCAY, AC007991.3, ENSG00000225806, ATP9B, ENSG00000280233, SENP1, U2AF2, MLLT1, CINP,
ENSG00000251680, AL359317.1, FBXO47, ENSG00000272933, LOC124904695, ABHD12, ENSG00000223503, APCDD1, AL359880.1, ERCC3, AC009133.4, AL732314.6, PSMA3-AS1, TRPV2, ZSWIM9, ENSG00000213783, HM13-IT1, SNHG1, ENSG00000282381, EXD3, SLMAP, LDHB, SMARCC1, LINC00896, MECP2,
AC064807.3, FDX2, ENSG00000281760, AL355483.1, KAT8, MSI1, AC090409.1, RNF207, TSKU, SNORD115-8, POM121, CORO1C, C4BPB, PDGFA, UBA2, LOC105378311, ENSG00000278050, POLE, FOXRED2, LHPP, XPOTP1, MIR3684, ENSG00000141858, TOM1L2, KCNN2,
CCT2, ENSG00000264138, ENSG00000277444, SNORD60, ST13, NAA35, CSKMT, PKP3, MOB1B, CCDC13, TMEM160, SLC36A4, TDRD5, DGKA, TUSC3, TSPAN5, SEPTIN8, NTRK2, RPL3, SOS1, ENSG00000234279, MYH9, RUVBL1, MIR6068, MDP1,
ENSG00000236555, ZNF565, KCNA4, AL034374.1, ENSG00000225138, MTBP, PKP1, ENSG00000268758, RHOT1, SALL1, GLG1, RCC2-AS1, ZNF426-DT, TRIP10, ATAT1, PRRG2, ENSG00000244560, RNU7-27P, FCRL2, UBASH3B, GPKOW, SF3A2, ENSG00000260233, ENSG00000261759, AC013394.1,
RACK1, SMUG1, LINC01398, CARF, MED16, C19orf85, TRAV13-2, AGO2, WDR89, ADGRG3, CENPH, TMBIM4, IER5L, CEP164, CARS1, TRCR1, PPP3R1, TNFRSF1A, PPP1R12A, KRT10-AS1, IGFBP6, PRKAA2, FHDC1, ITPR1-DT, TAF11,
ENSG00000232098, GSDMB, SRP68, CD247, PGGT1B, CNOT4, CDK2AP2, AC009126.1, ENSG00000272410, GAA, YWHAB, SNX11, KCTD3, ECE1, SORCS1, RPS8, RN7SL160P, ACTG1, GP2, BAG1, ENSG00000247324, ZNF667-AS1, ZSWIM5, ENSG00000212127, FNDC5,
SIRT5, ENSG00000253669, MIGA1, FAR1, KCMF1, SCUBE1, HELZ2, GMPSP1, ENSG00000267852, WNK2, RBMXL2, HLCS, CCDC38, AC093484.2, SPTLC3, EXOSC7, RERG-AS1, AP3B2, SPIN1, NEXN, KIF27, ARRDC3, PPP1R14B, CRYZL1, ATXN1,
ENSG00000268266, PCDHA5, LOC124904983, ELFN1, RNF115, BICRA-AS2, ENSG00000248537, ENSG00000224157, PTPDC1, SDHA, PRKG1, GUSBP2, AC020765.2, SSPN, DLG2, ENSG00000200084, NBEAL1, SREBF2, FAM209A, TPPP, UBE2F-SCLY, FLG-AS1, CCDC127, ZFAS1, PAX1,
ZNF17, KNOP1, CFAP206, ATP6V1G2, EPB41, CT75, CTNND2, ENSG00000149557, NDUFB3, KCNMA1, USP31, NUDT4, MUC6, LNCTAM34A, STAG3L4, GALNS, SH2B1, SRPRB, ENSG00000204121, ENSG00000233928, PTGES2-DT, AC079305.1, KANTR, AC018755.1, C5AR1,
LYL1, PPM1J, GSDMA, LMBR1L, CEBPD, PDCD7, TIAM1, PNKP, ARRDC4, USP44, ENSG00000233396, LOC102723324, AC234775.3, SORCS2, RAB11FIP1, LOXL1, RPL13A, PIR, COMTD1, CCL3, SCMH1, INTS10, RNF44, CDS1, HDAC9,
AK7, KSR1, ENSG00000159712, ENSG00000259474, SLC36A3, ZFAND4, PGS1, ATXN7L3, SLC5A9, RANBP10, IMPACT, TMEM60, FBXO36, TMEM143, OVOL1-AS1, ESS2, SRGAP2, ENSG00000267340, TTI1, MCRIP1, LOC124900316, NQO2, WAPL-DT, AL022328.1, UBE2B,
DTNBP1, TLE4, REEP5, LDLRAD3, ZNF516, AC087388.1, FHOD1, KIF3A, GAD1, RGS22, AL049775.2, ENSG00000151067, DOCK9, ITGAV, ZNF518A, LAP3, ENSG00000276087, LOC105372165, DUSP22, RMND5A, ENSG00000255254, FCF1, MNT, MIB1, UBC,
PXDC1, PPP1R13L, COMMD1, CRY2, BTC, HTRA2, LINC01748, DGAT1, CHRNB1, IGLV3-19, MT-TW, ALKBH2, CSMD1, LOC101929268, CUL7, SLITRK4, NDC1, SETX, ENSG00000236993, LOC105369728, LINC01823, ENSG00000275254, CRNKL1, CBLN2, ENSG00000244036,
C10orf95-AS1, DLD, WDR54, SYT16, CD37, EIF1B, RPL26L1, ABRAXAS1, PTPN18, CNDP2, ST7L, FOLH1, KLF4, ZNF362, ENSG00000248121, KLF2P2, SLC22A17, GRIFIN, TMEM116, IMMT, SEPTIN9, BBS5, ARHGEF18, BX255925.1, RTP3,
NCBP3, AL109976.1, CAGE1, ABHD16A, MEAF6, AC087239.1, CD27-AS1, ZNF670, SRSF1, NPNT, FBXW5, TMEM68, SNORA16A, FDFT1, CLDN7, ENSG00000279901, CERKL, ANK2, RNU6-105P, ANTKMT, AL161772.1, H4C5, DCLK2, PRR36, ADGRE1
